Organism: Homo sapiens
Source: GenCC gene-disease validity submissions

Genes (2):
- DNM1L (dynamin 1L): definitive (autosomal dominant, ClinGen) PMID:12499366 PMID:17460227
- MFF (mitochondrial fission factor): moderate (autosomal recessive, ClinGen) PMID:18353969 PMID:22499341

Disease: encephalopathy due to mitochondrial and peroxisomal fission defect
Identifier: MONDO:0054865
